Organism: Homo sapiens
Source: Enrichr library Jensen DISEASES
Set type: genes associated with a disease
Resource: http://diseases.jensenlab.org/

Genes (13):
ARID3B CECR2 CPLX3 CYP26A1 GLI3 HCN3 HECW2 KIDINS220 SALL1 SATB2 SHH TEF UBR1

Gene set: Imperforate anus
